# 1,4-alpha-glucan branching enzyme activity

Organism: Aspergillus nidulans FGSC A4
Source: Gene Ontology annotations
Aspect: molecular function
Evidence codes: IBA biological aspect of ancestor; IEA electronic annotation; ISS sequence or structural similarity

Catalysis of the transfer of a segment of a (1->4)-alpha-D-glucan chain to a primary hydroxyl group in a similar glucan chain.

Genes annotated directly (1):
- be1: enables, IBA; IEA; ISS

Identifier: GO:0003844
Synonyms: 1,4-alpha-D-glucan:1,4-alpha-D-glucan 6-alpha-D-(1,4-alpha-D-glucano)-transferase activity; 1,4-glucan-6-(1,4-glucano)-transferase activity
Parent terms: is a hexosyltransferase activity
